skin disease
Homo sapiens, Harmonizome dataset DISEASES Text-mining Gene-Disease Association Evidence Scores

An integumentary system disease that is located_in skin. (Human Disease Ontology, DOID_37)

Set type: disease
Association: gene-disease associations from automated text-mining of biomedical literature
Measurement: association by text-mining

Genes (2768):
COL7A1, TNFRSF1B, COL17A1, FLG, CD4, CD79A, SERPING1, IKBKG, TNF, DSG1, UROD, CCL17, EGFR, DKC1, DSG3, KRT10, KRT16, KRT1, LMNA, KNG1, TSLP, IVL, LAMB3, KRT14, ICAM1,
IL31, CDSN, HLA-C, ACE, IL4, CRP, S100A7, ATP2A2, LORICRIN, DSP, RECQL4, INS, MS4A2, CAMP, LAMC2, BSCL2, ALB, GJB3, CCL27, IL1A, HSPG2, AGPAT2, IL2, TAC1, IL1B,
C1S, ATP2C1, HLA-A, KRT9, IL1RN, FOXL2, RNASE3, CCL22, LCE3C, CA8, LCE3B, IL6, FOXP3, SELE, SPINK5, GJB4, LEP, NPS, ITGAL, FCER1A, TGM1, KRT5, F12, LAX1, DSC1,
KLKB1, CD68, TARS1, C5AR1, CSF2, HRH1, CXCL8, ACVRL1, DST, ITGB4, NOP10, IL5, HLA-B, G6PD, DEFB4A, FN1, NDUFA5, CXCL10, PLEC, TLR2, NLRP3, ITGA6, CCL20, KRT6A, IL17A,
CXCR3, FBLN5, CCHCR1, IL2RA, NGF, INSR, HRAS, CARD14, KLK5, IL10, TGFB1, KRT81, GJB2, TINF2, MPO, LPIN1, PPL, FERMT1, MEFV, NTRK1, KRT17, POMC, GOT2, JUP, CABIN1,
HLA-DRB1, IFNA1, PRF1, CCL2, CMA1, VCAM1, ADSL, PSTPIP1, STAT3, CCL13, ITPKC, UROS, PPARG, ALPP, ALPG, MRAP, ALPL, CCR6, FTL, FTH1, GOT1, KRT86, GZMB, LYZ, CD86,
USB1, PRTN3, CSN1S1, TRAF3IP2, KRT2, MMP9, ZMPSTE24, S100A9, CXCL9, IL22, STAT6, VDR, HLA-E, IL18, S100A8, NELFCD, CD40, NCAM1, TRIM21, NHP2, DNAH8, ERAP1, KRT6B, AAGAB, C3,
TNIP1, KLK7, PTGS2, CTSC, TNFRSF1A, SHARPIN, CCR3, SLURP1, TP53, CCR5, CTLA4, RNF114, VEGFA, CD58, PIK3C2A, ELANE, IL23A, CD80, PKP1, HFE, SELL, FGFR3, PYCR1, CLEC2A, CD69,
SHBG, ITGAM, CCL5, FCER2, STAT1, C1R, PDE4A, WRN, TLR4, IL13, SELP, CARD17P, TGM5, C4A, FLCN, TERT, CD83, GNLY, ZNF750, TMC6, CXCL1, IL23R, ABCA12, MMP1, CCL26,
TNFAIP3, EMD, KRAS, JUN, F2, SERPINA4, PCNA, IL20RA, CASP14, TRPV3, FGF7, HARS1, NOD2, FLG2, CD34, CD19, MVK, F8, IL20RB, ELN, MIF, TLR9, SOD2, OSMR, TLR7,
GORAB, CCL11, PATE1, DOCK8, EVPL, MMP2, ATP6V0A2, MTOR, CLEC4C, ENG, CALCA, ZNF816, IGF1, RETN, MMP3, SERPINB1, PTGDR2, CAT, NRAS, TIA1, CD63, LAMP3, EFEMP2, ALOX5, CD40LG,
TMC8, CCR7, RNASE7, DSC3, HECA, FASLG, PLG, ERBB2, IL17C, VIP, KLRB1, A1BG, CD1C, LAMA3, AREG, TNC, PCLAF, CFP, ITGAE, FGFR2, TBX21, CD163, GJB6, TF, GATA3,
TGM3, KRT13, HLA-DQA1, S100A12, S100A7A, F2RL1, CCL18, MICA, KRT4, RO60, TCF19, SOX18, CD5, CD44, PSMB8, LCE3D, HRNR, LMNB2, CAVIN1, F3, CARTPT, AKT1, MX1, HBA2, HRH4,
SRCIN1, NAT9, BTD, IL19, GCG, RNASE2, CCL3, CD207, ATM, SNRNP70, IFIH1, PPARA, RECQL5, HMGA2, RECQL, PTGS1, ADAR, RARRES2, CMKLR1, DSC2, TPT1, PTGDS, FBN1, PLA2G1B, CDH1,
UGT1A1, TIMP1, DCXR, XPNPEP2, KLK6, CPOX, CXCL11, KLRD1, NFKBIA, CCL4, IL22RA1, TLR3, FLNA, PLAT, GUSB, MBTPS2, LTF, TRPV1, ALDH18A1, IFNG, JAK2, CASP3, LAMB2, STAT4, EPX,
TYR, AARS1, IFNA2, ACTL9, BAK1, RDH11, ATP12A, ATP4A, MGP, CD276, HBEGF, CRLF2, REL, HSPD1, CDAN1, TMEM79, TYK2, IL16, DCD, HBA1, IL4R, KRT15, PI3, ADSS2, PKM,
FBXL19, HNMT, ACP3, KIR2DL1, SPINK9, CRH, LPP, MDS2, OAT, LCE3A, FOXP2, STS, LPIN2, SHQ1, FADS2, PSIP1, SDR16C5, SST, UGT1A6, ECM1, CCL21, VWF, PSORS1C1, KCTD7, TACR1,
DES, ICAM3, MAMDC4, CSTA, SLC39A4, IFNB1, CALM3, CALM2, RTEL1, CD1B, CSF3, GSTA1, PPIG, CALM1, NR3C1, GGT1, HSF4, CD209, FOS, CP, ADAT3, SEMA3A, C6orf15, MUC1, TMEM232,
MACF1, ITGA4, GSTA3, SYK, SERPINA1, GSTA2, GZMH, GSTA4, APOB, TNFSF13B, SREBF1, PER1, TSPO, TRIM24, MME, CD7, LCK, CYP2S1, LAP3, CYP1A2, CCL24, PGLYRP4, SELPLG, LYNX1, AP1S3,
CISH, PTEN, AHR, CXCR2, CCL1, TGM2, CD36, CCL19, EHF, LOX, SCARB2, SPATA2, TRUB1, SOCS3, HPR, IL3, EDNRA, MKI67, TRAC, SPINK6, SERPINC1, HP, JAK3, TRUB2, CYCS,
DPP4, PTH, IL7R, B2M, IL36R, TYMS, LTA, SRC, AFP, GPX1, NFAT5, IL18BP, FGF2, CTSG, PEPD, NHS, OVOL1, TARS2, SCARB1, GLA, SLC12A8, GPX5, SPRR1B, TPMT, GPX4,
ADA2, SARS1, HMOX1, B3GAT1, TGFB2, MYD88, CYP3A4, CTC1, PPOX, HSPA4, CXCL2, CDKN2A, ALAD, HLA-DMA, TLR1, DNTT, IL12B, APOA1, ADA, CCNE1, CX3CL1, CIDEC, RORC, FCGR2A, TCHH,
PFDN4, TIMP2, DHFR, KRT3, DEFB103B, PTPN22, IFNLR1, COG6, SSH1, EDA, SOCS5, IL17RA, GSN, MMP8, JAK1, NOTCH1, PTAFR, CRABP2, SLC6A19, HLA-DRB4, EXPH5, DEFB103A, KLK14, GAPDH, HLA-DQB3,
CD1D, CYP2B6, PTPN11, FBXO17, KRT76, ODC1, ITGB2, PPP2R3B, IGFL1, PFN4, TTR, CCR8, CYP2C9, LTA4H, HLCS, COL6A5, CLDN1, ELOVL6, CYP1A1, SPG7, RPS6KA5, AURKAIP1, DSG2, IRF2, SERPINF2,
PGLYRP3, BAX, RAG1, CXCL13, NGFR, PRRC2A, PTPN12, CCL8, KDR, GHRH, CTRL, KLK8, CCR2, PFN1, NAMPT, IDH2, MMP7, APOLD1, MBD5, GAR1, RIN2, DPT, CXCR1, LIG3, PFN2,
APOC3, SULT2A1, WSCD2, PSORS1C2, NLE1, SART3, LPIN3, LTB4R, DHODH, NACA3P, FOXH1, PTCRA, HSP90AA1, S100B, ACTG1, TLR5, SPTLC2, CD27, CRHR1, AHSG, SRY, SRRM1, FCGR1A, TLR8, SLC25A46,
TG, BDKRB2, PTPRC, KLK1, PIK3R1, MMP12, HRH2, IRF1, BCL2L1, TPM1, PPBP, HLA-DQB1, OCLN, AIRE, HDC, RELA, PLAAT4, NHERF1, TNFSF4, CPN1, CYP26A1, IL15, CTSS, CCL3L1, HMGB1,
FGF1, FABP5, TMEM11, CX3CR1, PDCL, ZHX2, IL10RA, ANXA5, IL21, CENPB, IL33, TLR6, NFKBIZ, CAV1, FARSA, PTPRD, PHF11, SUMF2, HLA-DPB1, LYPD5, PTGDR, TNFRSF18, NTS, EDARADD, MAPK3,
CALML5, UST, PLIN1, MED28, IL12RB1, FCGR2B, PF4, KLK11, HLA-G, IGFBP3, MB, RHBDF2, SAA1, NID1, DEFB104A, NCSTN, ENOSF1, DECR1, IDH1, THAP1, LAMC1, RALA, LAG3, SPP1, UCP1,
FCER1G, CYSLTR2, CCL4L1, UGGT1, OSCAR, CARMIL2, MED10, TEPSIN, TXNRD3, KRTDAP, PLPP7, GJA1, CYP4F8, LCN2, MAPK8, FUT4, ADAM33, CASP8, PDGFB, SLPI, CLNS1A, TPO, FLT1, OSM, PKP2,
NAT2, MC1R, HMBS, RET, IL1R1, BCHE, IL12RB2, PIGA, BPIFB6, CNFN, IGFLR1, CYP2D7, KRT75, ASRGL1, SMAD4, MGAM, BLK, RNASEH2A, IL17RE, A2ML1, AMBP, FUT7, SLC17A5, ITGA2, CYP2D6,
MASP2, CR1, PRL, RDH16, ACP1, PRR9, NOS2, BPNT1, OR10A3, CTSD, ACTB, AR, NPY, HLA-DQA2, THBD, VEGFC, PGLYRP2, EMSY, LYN, CYSLTR1, SERPINE1, MIR203A, IL7, PCP2, REN,
PORCN, OR10T2, MMD, CLDN7, CCL7, CD2BP2, CCL4L2, LPL, SMUG1, IFNL1, SLC27A4, PGLYRP1, VNN3P, RARS1, AOC3, ACKR1, IL17RD, INPPL1, SPRR4, LYPD2, EREG, MCUB, MMP10, TRIM71, RNF31,
CD8B, C1QBP, ZGPAT, SAT1, SMPD1, SPRR2D, MMP14, GJB5, EBP, DYNLT1, LACRT, IGHE, IL32, ATP2C2, LTC4S, MIR21, TCHHL1, MLN, EDN1, APOH, CTSE, SLC29A3, ALK, TOP1, TNFSF10,
CD59, VCL, CCR10, MAPK14, PHB2, SLC22A4, DEFB1, TRPA1, CD6, ERCC2, RBP4, CCND1, CD2, ACHE, ERBB3, RCE1, GFAP, AQP3, SYNE3, CCR1, ATR, KRT33B, DAND5, NFAM1, LMNB1,
BANF1, PGM1, HACL2, NR4A1, IGF1R, TAT, ITLN1, SMNDC1, THY1, ESR1, PRCP, CREM, OR6B1, MRC1, CFB, ANXA1, TFRC, PER2, PPARD, AGPS, MUC5B, HPGDS, CYP2C19, SLC35A2, FOSL1,
IL6R, SERPINB7, AFF2, POLK, KL, TERF1, CXCL12, FLT4, BCL2, GSTT4, GSTT1, MMP13, BAG6, MYG1, ST14, DYNC1I2, BLMH, BDNF, ADAT1, VIT, AQP5, FLAD1, MICB, RAG2, TOX,
GSTP1, LARS1, HBD, PMEL, S100Z, PLAU, TREX1, NACA, KRT72, CNR1, NFKB1, KLRC2, IDO1, PADI3, CCRL2, CD46, GPI, KIR3DL2, COG7, DMD, IL33R, SERPINB8, RIGI, POFUT1, PLA2G4A,
NF1, HAS2, TJP1, FOXD3, ACRV1, OMD, DDX19B, TIPE3, F11, YDJC, LCE2B, CNEP1R1, ADAM17, CXCL5, MLANA, PROS1, NTF3, SUCLG2, NLRP1, AADACL3, PIK3CA, PDC, YBX2, PPIB, CYGB,
SOCS1, LY75, CYTL1, FLII, APOE, RFXANK, KLK3, ISG15, FYN, AGPAT1, COPB2, FUT2, CHST11, NOS3, ARHGEF1, S100A11, GSTM1, PYCR2, PYCR3, ARSH, FIP1L1, TRIM33, POU5F1B, GARS1, ARAP2,
EXTL3, SH2D3C, TIMP3, MIXL1, FECH, RAC1, NAA50, LALBA, ECPAS, GC, JPT1, ANTXR2, CD180, FAM167A, MICU1, HLA-DRB5, LIM2, ICAM2, TGFBR2, PON1, LGALS8, LGALS3, SERPINB13, COL1A2, THBS1,
PTGER4, ITGA3, HPX, FOXN1, ERBB4, ANPEP, EIF4E3, LYVE1, AGR3, KITLG, APP, MPIG6B, STK40, DLK1, CTSL, TXK, GRP, MITF, S100A2, PTCH1, PDE7A, HERC1, TMIGD2, CGREF1, COL24A1,
SCD, LBR, FASN, RBP1, ASCL4, SART1, HAS3, IL11, KLRC1, NT5C, MASP1, RAC3, RSPO4, SERPINB6, WDR11, F9, SERPINB3, FBLL1, SEBOX, PITPNB, PRSS21, WNT5A, TNFSF18, PSME4, XPA,
C12orf57, TNFRSF21, TPSB2, SPTLC1, CD300LB, NCDN, INA, CD1A, RPL6, PINX1, ITGB1, NDUFS7, SH2D1A, MIB1, ECI1, CYP1B1, CYP27B1, CD22, SFTPD, ARG1, DDX11L8, DDX11, CD72, EIF2AK3, IVD,
CFD, HPD, GJA4, IARS1, CXCL3, IL17RC, CSMD1, PTER, SMAD2, LPA, PDPN, SOX14, CRABP1, ZC3H12C, NCAPH2, CD55, LELP1, ERVW-1, ALAS1, G0S2, TNFRSF11B, MRGPRX2, SERPINB4, HBB, GNRH1,
COG2, DLL1, CASP9, ARPC3, KLRK1, F5, PELI1, IFNGR1, NEUROD1, SPEG, GATA2, WNT10A, KIF3A, TGFB3, OAS2, ID1, COL14A1, F7, GOSR2, SMAD3, LCT, UBE3B, PGF, PCSK5, VWA7,
KANK2, CTDNEP1, PER3, CADM1, EEF1A1, MGST2, PTGES, STING1, PAOX, KLK13, ANGPT1, TYROBP, OR10J5, OR3A2, ITGAX, FCGR3B, LCA10, ANK1, HIF1A, CD38, RUNX1, ADAM10, ERCC6, RBP2, SLC30A1,
LRPAP1, IGHV3-9, UCN, BPIFC, RAB31, POU5F1, PMCH, TRIM37, CA2, FADS1, DPEP1, HMGCR, LCE5A, CNPY4, MST1R, FBN2, IL36B, TRBV2, KAT8, MTHFR, OR4F29, CA3, IFI35, HAND2, GPAT4,
CARD8, TENT4B, GPR15LG, GHRL, NOD1, CD300LF, PKLR, RPTOR, ITGA5, ERBIN, FURIN, SGPL1, HDAC3, GGT2P, MCM5, IL22RA2, EDAR, FERMT2, CER1, GLS2, DSG4, AIM2, SMOX, MAG, MIR146A,
FSCN3, LAT, AGER, CD8A, PRPF18, COLQ, MBL2, PTGER3, SPRR1A, TRPV2, TES, IRF7, CYLD, P2RX7, S100A6, ALOXE3, PDLIM1, SMAD7, STAB1, CD300E, KRT7, DAXX, LHX5, ASB14, MIR31,
ALOX12, GCH1, CD200, FLT3, GRHL3, IFNE, PTTG1, CTSB, MLLT1, COXFA4L3, KYNU, IKZF3, DMBX1, USP15, HAX1, CPSF4, CTNND1, CREG1, RAPGEF1, PARP1, SERPINH1, LSS, FGFR1, BPIFB2, IGHV6-1,
BIRC5, MDFI, TGFBI, MYOM1, CDH5, TNFRSF13C, GSR, USP8, PAX7, FBLIM1, FSCN2, PLAUR, DDI1, IRF3, CRHR2, PRDM4, VPS50, IL9, NAT1, RIPK1, HBE1, HSPA9, DYNLRB1, POLR2C, ALMS1,
NLRP12, FKBP1A, DCT, HCAR2, SCARF2, DNAH17, ELOVL3, GPR27, STARD4, POR, BDKRB1, PNP, GAST, CFI, EDC4, NRM, XPC, PKP3, FABP4, ABCB1, KLK12, MBD4, PDCL2, HID1, ISYNA1,
NELL2, LDLR, CFH, CST6, CMC1, SLC30A7, ASB1, CHD4, CMAS, PIP, CSN3, KRTAP11-1, PSENEN, RAX2, OTC, AKT2, SNRNP40, APH1A, KRT24, RAB12, MATN1, TSPAN7, MCM7, PSEN1, TDO2,
KRTAP10-9, RPRD1B, IGHM, ALDH3A2, NRG1, WARS1, EMCN, KRT12, ALOX12B, HS3ST3B1, SCNN1G, IFNK, NLRC4, SEC14L1, TRIP10, FES, ELMO2, TLNRD1, CEP68, PRKCH, FREM1, GP6, CERT1, CRLF1, ANKK1,
GP5, BMP1, CGA, C2, GMNN, PLCG2, E2F8, HELZ, APLF, MCM2, HERC3, AANAT, PEG3, KCNK6, IL31RA, SELENOO, IFT122, BATF2, SKA2, FREM3, GZMK, COA8, LAMB4, PTPN18, TGFA,
NCF1, GJC3, BTK, ELP1, APEH, LDHC, MT2A, NRL, NPY5R, COL4A2, TMIE, C3AR1, FBXL7, PWP1, HSD17B1P1, MAD2L2, PRSS8, ZC3H12D, ABRA, NPNT, PTHLH, FRMD4B, SPRR3, SLC17A9, AZU1,
TAB2, ABI3BP, DPYS, ITGB3BP, CELSR3, TOP3A, PIN1, DLG3, IARS2, CALD1, GALNT6, HSPB7, POLG, NR1I3, MC4R, IGLL5, GNG12, RARG, MAGED1, ETFA, SESN3, SLC2A4, ABCC6, E2F6, GPC6,
PPP4C, C1orf167, NPY1R, GALR2, DAPK3, FOXG1, AMER1, RXRA, PVALB, SLCO1B3, DGAT2L6, EMILIN2, MYL4, LDHA, HAL, S100A1, DCSTAMP, OSTF1, NCKIPSD, PPP6R3, COL4A3, COL4A6, BSN, SBDS, PSMD10,
CCT5, ACD, TBXA2R, NTF4, STUB1, TAAR8, SUMO4, HMGA1, LATS2, MOSPD3, SNX9, DGAT1, FREM2, CHRNA4, PNLIP, STX6, CST4, HOXC8, NID2, COCH, SKA1, MESD, CUTA, FBXO2, ASIP,
SERPINA2, C4B, ABO, PTPN7, LUM, PGAP3, SPTB, LIPE, SLC45A2, BRIP1, FOXO1, GBE1, NUP153, E2F5, CRNN, GRHL2, FAM111B, DUSP10, UGT1A3, BHLHE22, AMELY, HNRNPM, MC5R, CASS4, TXNL4B,
BEST2, ITPR2, MIR27B, UGT1A10, UGT1A8, IGBP1, UGT1A5, UGT1A4, COL16A1, CKAP5, EPN3, LIPA, BLVRA, CRY1, LEFTY1, KLF10, CDC5L, BMP2K, CST7, AGPAT5, CD28, SNRPA1, NCF4, FCGRT, UGT1A7,
ZNF436, UGT1A9, NPC1, CHST6, SLC35B2, AMELX, MUC16, TIMM13, GRHL1, BICC1, GPT2, MAGEE1, NIPAL4, UTP4, HGF, CD151, MECOM, POT1, MCM8, DCN, TPSAB1, NCF1C, SRRM2, DHX15, TRH,
BLVRB, KRT8, FCF1, FRAS1, IRS1, AMBN, BFSP2, TMPRSS13, NOP53, EXOSC4, LGR6, IGFBP1, HSD11B1, TSN, TACSTD2, MRGPRD, FNTA, CAV3, PRDX1, PRDX2, LGMN, TACR2, JAM2, NEGR1, DNPH1,
SLC30A4, TGM6, PPP1R10, LAMB1, SEZ6L2, ICMT, NUMBL, RSPO1, LIPH, ORM1, FNDC3A, DUSP5, PIGC, CDH19, GSTM2, TRIM16, FMN2, FAS, PNMT, ZBTB48, LPAR6, BHLHE23, KEAP1, RLN3, EFS,
PADI1, SFTPA2, SCGB2A2, COX5A, CHURC1, HOPX, KDELR1, YIPF2, BGN, SOX2, SLC24A4, MADCAM1, AGL, AMPD2, ATF3, TRPM8, INSC, CYTIP, HSD17B3, SLC25A13, ADAM19, PIGN, CDC16, NCOA1, TRPC1,
ABHD14A, ATP7A, SCARF1, CTSA, CDK4, FOXC1, PGD, FRS2, CHRNE, H4C3, H4C2, H4C1, H4C6, H4C5, H4C4, H4C12, H4C11, H4C9, H4C8, H4C15, DCLK3, H4C14, H4C13, H4C16, TBC1D4,
GLI1, TTC34, WIPF2, LIPC, NOC2L, PTPRN, RIMS1, POLB, CENPL, GALNT1, FBXW2, ELF3, MFF, E2F4, KRT83, PMF1, SOSTDC1, GPR83, TRIM25, BCKDHB, RASGRP2, PABPN1, SEPTIN9, CELA1, BASP1,
RIPK4, VEZF1, NALF2, MMP26, SLITRK1, ATP2A3, RPL13, PRKCZ, ADAMTS13, RNF19B, CELA3B, SHC2, SHOC2, ZMYND10, GGN, MTR, YIPF4, SLC2A1, HGS, HEXB, ALAS2, PLA2G5, IDUA, TRPV4, PCSK1,
AP1M2, NAA10, SKP1, HSP90B1, RHD, POMP, TYRO3, SOS1, ASTE1, RD3, MMP19, DSPP, KERA, ARL5A, SRSF2, GGCX, RXRG, SFTPA1, ORM2, FMN1, TSGA10, IGLV3-10, PIK3R3, GAD2, IL1RAP,
ATL2, UBR5, AATF, RARB, PRG2, ONECUT3, MEN1, JAG1, CDC45, LUZP4, GNG8, NR2F6, KIR2DL3, CD70, DIO2, COL1A1, XYLT2, SEC23A, LGALS4, ADCYAP1, MYF5, MED12, GBP1, PLA2G2E, PLA2G2F,
ARHGAP42, CD1E, PROC, KIF27, MMUT, BLM, PDHA1, AGR2, SLC4A11, MYC, PEG10, SULT1E1, ITGA9, LTBP4, TK1, SPIC, HMX2, TNN, ASB8, SELENOI, FABP9, DIO3, ENO2, CDCA2, PLCG1,
TALDO1, KATNAL1, INPP5D, PTPN6, MORC3, RBBP9, CYP21A2, RHOBTB2, ITSN2, CNOT2, GINS4, TFG, SERPINA6, HYAL2, HVCN1, MCM10, TP63, EIF4A1, GRIP1, OLIG1, PA2G4, TCN2, ADK, LRRC32, TNFSF11,
P2RY2, ALG8, ITIH4, NRG2, OVGP1, C5AR2, COL8A2, KRT71, BLOC1S6, SLIRP, NCR1, FKTN, ASPRV1, ATP2B1, LINC00207, WNK1, IAPP, PDS5B, FXR2, PDCD4, PRKAB2, HNRNPAB, MRTFA, ETS2, UBR2,
KRT37, PPP1R14A, SMCP, IL4I1, PKD2L1, MATK, ANGPTL1, CTSH, UBAP1, MVD, PRLH, MAPK1, MPHOSPH9, COL5A1, NDUFS2, GBA1, NHLRC1, LAMA5, MID2, PPP2R1B, SSX4, SSX4B, COL4A4, COL4A1, MBTPS1,
RABGAP1, PRDM1, BBOX1, PDSS1, WRAP53, SCP2, ENY2, TERF2IP, RFX6, OAZ1, GNB1, FBLN2, FOXA1, CEL, LYPD1, LEPR, CKS1B, CEP43, LGALS7B, LARGE1, KNTC1, CPM, MUC21, NISCH, AGO2,
EEF1B2, B4GALT7, NTSR1, PYDC1, EDC3, BAGE2, NDUFAB1, CYP19A1, IFI27, IFNL2, LATS1, DEGS1, KCNB1, AHNAK, EFHD2, PHYH, SPRR2B, LSM4, NIPA1, TRAF5, ENPP2, FGF23, MYO9B, PRKCQ, S100A3,
KLHL27, B4GALT1, CLDN4, CALB2, TERF2, NDUFAF1, PGBD1, NOCT, CCL28, CHSY1, C1QC, OR13F1, ALPI, NNAT, MYOG, ADRB3, CCDC80, DDN, CASP2, HAMP, RPS8, FAF2, SPHK1, AMY1C, AMY1A,
AMY1B, EPHA4, TCF4, TAS1R3, GREM2, EOMES, MFAP2, FSTL1, TMSB4X, ORMDL3, FRK, EP300, MMP28, SCIN, TADA1, GAN, OR2Y1, SAA2, MIR26B, MAGEC1, PLA2R1, FANCB, IL25, PDE4C, IGKV1D-42,
RANBP1, CARD11, COL3A1, PLA2G2D, GABRA3, IFI16, EPRS1, PMM2, FOXO3, PLCH2, CARS1, NONO, POU3F2, BMP2, FCN3, NME1-NME2, SLC3A2, ITCH, RHO, XPO1, SUOX, IBSP, ENTPD1, ATP2B2, ABR,
DAP, CS, NODAL, LHX4, BPIFA1, SSRP1, HDAC4, PPT2, FITM2, OCRL, ARHGEF7, RMI1, SSX1, F13A1, CTSK, SLC2A10, CALCR, PREB, SRI, H1-1, SNRPD2, GHR, ELOVL4, SALL1, HSD3B1,
HERC2, FGF21, CSF1, CALR, CFAP74, CRAT, EEF1A1P6, ADAM9, DNASE2, EPHX1, GLYATL1, CTBS, PYCARD, SLC22A8, GPR135, PRIMA1, LEMD3, STAB2, LIG4, CD200R1, BTLA, PTF1A, RUVBL1, ADIG, ADORA3,
DNAJC16, SLC30A10, CPB2, HJV, RBSN, SPRED1, SIK3, GPR148, PAFAH1B1, LOXL1, STN1, DUSP1, COBL, OR6C2, TKT, SLC34A1, ATP2A1, PGK1, POU2AF1, ANXA2, ART5, WAPL, RPS19, CRHBP, PRAMEF9,
STK10, PALS1, HYAL1, RUVBL2, VAV1, ABCC10, MEGF6, TFR2, HBS1L, ASB9, XRCC5, SRSF1, AKR1B1, NME2, MAFF, ERAS, AKR1C4, HAS1, HBG1, WRNIP1, FBXO32, TXNRD1, RAD21, GSK3B, SDCBP,
IRF5, SPTBN1, TNFSF14, PDCD1LG2, CD3D, WDR13, FBLN1, DDX21, DUSP3, SEPTIN1, PPT1, TDG, PADI2, IGLV5-48, SPAM1, AP1S1, ERCC3, DERL1, CYBRD1, TWNK, SLC7A5, RASGRP1, ITPA, TRPV5, XG,
PALM, TAF8, DDIT4, AP1S2, ADH5, KLF3, SLC40A1, DPP9, RIPK2, MIR137, ANXA11, CNBP, DCPS, RAET1E, POLD1, ZDHHC23, PPP1R1A, BLNK, COL4A5, SHB, CHAT, SDC1, SNX24, FRMD6, UBR1,
TIRAP, ITPR3, IGF2-AS, WASHC4, ACAP3, SRPX2, REV1, DDX53, B4GALNT1, GLB1, HSPA8, STX11, OR5K1, RPS14, TFEC, DPP8, EBAG9, MIR93, MDK, PPP5C, PHB1, SMOC1, MAP9, MAGEA3, DARS1,
CFL1, ADIPOQ, PDYN, PPP2CB, PPP6C, FANCM, OPLAH, UBIAD1, MUC7, ANGPT2, NLRP14, SEPTIN2, PPP1CB, GDF2, PROX1, UGP2, KCNK2, SLC28A3, SLC1A5, IRX2-DT, PPP3CC, VSX1, OR5K2, C1QA, VIPR1,
CD99, ITPR1, GET4, MIR346, PPP3CB, NES, ARSI, DCX, SCGB1A1, PPP1CC, PNPLA2, PPP3CA, PPEF1, CTH, LCAT, ADCY8, RLBP1, LAMA2, PPP1R14C, MRE11, POLH, BMPR2, HEY2, MRS2, TPPP2,
MIOX, TRAF6, FSCN1, SMPD2, LMF1, TTK, SRGN, VKORC1, NPTXR, PROKR1, TRAFD1, TRPC3, LAMA1, NLRP11, SKIL, NFYC, COL6A2, GPR176, SGPP2, AMY2A, EFEMP1, RAD51, BOC, IGLV3-19, KLKP1,
TTC6, ATG16L1, UNC13D, COL6A3, NAP1L1, CENPS, CD52, HCK, CCDC88B, RBM25, LCOR, GFER, NAALADL2, GPT, RPIA, OR10A4, CBLIF, SLC16A2, PLOD1, ANKRD11, FGR, RCC2, PRSS22, GART, RPS6,
CDK2, AP2M1, PPY, PPP1CA, SPATS2L, SSTR1, PLCL2, DKK1, PDE4B, EEA1, WNT10B, MSH5, KCTD5, NLRP9, FAT3, TST, GJB1, TRADD, PPP1R3C, L3MBTL1, EXO1, WNT7A, DISC1, LNX1, FAT2,
HSPA1B, IL26, OCA2, SEC23B, GADD45A, MLXIPL, MGAT4C, DOCK6, HESX1, TTC3, PNPLA8, PPP2CA, MDM4, RPE65, TOM1L1, ZNF12, GLYAT, DUSP6, TARP, CD160, TNFRSF8, CLEC3B, ARAP3, TARBP1, FANCL,
SUDS3, PPP1R3A, SIRPA, CERS5, TSC2, HLA-DOB, FEN1, SEMA4F, PTGIS, RPS5, SULT4A1, GZMM, ACAA2, SUN1, OMA1, PAK1, EBF1, GPAM, AEBP1, AMPD1, ADGRE3, TMSB10, TNFSF8, GRPR, DNASE1,
TEP1, HCCS, RGMA, BPI, STRA6, PDGFRB, SMARCAD1, YY1, SLC28A2, GALNS, BCL11A, AMD1, NR5A2, SHH, RAB4B, KCNN2, PTGFR, USH1C, SH3PXD2B, HTRA3, TSBP1, NDRG1, DEF6, MGA, SETDB2,
SIRT7, MIR186, ERVFRD-1, EPGN, RASA1, ADAD1, LIN37, RBMS1, PIK3CG, CCR4, ID3, HLA-DMB, PTPRN2, MATR3, PGRMC1, NARS1, ADM, CDH3, JPH4, AKR1C2, IFNL3, BIN1, IL10RB, GLUL, FCN2,
SH3RF1, FAM20B, MMP11, JUNB, SLCO1B1, MSTN, ITM2B, CUL4B, NEFM, RPL8, ACOT13, SPARC, HCCAT5, BCL7B, POLR3G, FMR1, CORO1A, TGDS, CTSV, TCN1, TFAM, ZFHX3, AMY2B, ERCC8, LMBRD1,
HNF1B, COMP, ATRX, FGF10, NECTIN4, SLAMF1, CAP2, CDIPT, MSMO1, CYP2C8, CSMD3, RRAGD, THEM5, AFF3, NMRK2, PPRC1, CCT3, B4GALT5, AP1AR, UCP2, MARS1, PLEK, WDFY2, RPS3, CYBA,
TARBP2, SCN1A, SMO, KLB, ZMIZ1, KRT38, NLRP10, GNAQ, DNAJA1, NMNAT2, RAD51B, DEFA4, SLC7A11, APPL1, FRZB, DUT, BTC, CPA6, PRDX4, GADD45G, ROBO4, CXCL16, TUBGCP4, B4GALNT2, ASPA,
GDF6, TGFBR1, S100A4, ENPP1, HADH, QRSL1, RNF125, GZMA, CALML3, MAP2K2, CHRFAM7A, INSL6, FZD5, CARD9, GNA15, CAPN10, HSD11B2, NFATC1, ABCC1, CMAHP, WAS, MEP1B, CAMK2D, ADD1, ACVR2B,
RBCK1, LMTK1, CD2AP, DCLRE1C, MRI1, PRKAR1A, ATAD3A, KIR2DL2, COX4I1, SLC22A7, EPHX2, MIR22, TENM1, PFKM, ARR3, ABCG2, ESAM, GCLM, FGD1, SPRR2A, NFATC2, TNNI3, RNF39, PPP1R11, OXTR,
MIR223, H2BC26, PDGFRA, ESD, SLC28A1, SLC22A5, BMPR1A, SLC6A20, H2BC18, PCDH1, SIGLEC8, LAMP2, TLK2, WFS1, RELB, GK, ETV3, H2BC5, H2BC1, H2BC9, PLIN3, SGCA, NUDT9, BATF3, SLC15A4,
CD300A, GNA11, STAT2, CD81, CLEC5A, GPC3, ABHD5, SCD5, DHX58, MIR197, UGT2B7, POLR2G, CEACAM6, UCP3, NDP, APOBEC3A, DGAT2, ETNK1, SMTN, CKLF, EZR, PTS, LGALS1, ESPN, TREM1,
IRS2, SMARCA4, KTN1, RAB27A, H2BC7, H2BC4, CDK5RAP3, GLIS1, CLOCK, HYLS1, OR10K2, BCAM, TPSG1, IFNA5, DDX60, GPNMB, SREBF2, RNF168, IL13RA1, GCNA, VNN2, HSPA1A, GLI2, LACTB, SIX6,
SPI1, EPHA6, NCOA5, CD47, RICTOR, RNF112, LSR, CBL, ENPEP, ALLC, SH3BP5, NR4A2, PRDM16, MANEAL, TOB1, KLK10, IRF4, MRGBP, MLPH, SIGIRR, SLC16A4, ASAH1, INTS11, RBBP7, DNAJB1,
ATF4, HLA-DRB3, S100A10, TNFSF12, RASGRP3, TTC7A, SLC2A2, BCOR, PITX2, FDPS, ANO1, THRB, KLRC4, IL21R, PRODH, BRCA2, ACTA1, LCP1, XRCC6, MIRLET7D, CAPN3, OLIG2, CSH1, SYVN1, ECHS1,
SMARCA2, EDNRB, SETD1B, LILRA4, FKBP8, PIR, SPPL2A, GTF2F1, PCK2, ABHD16A, FPGS, ACVR2A, IL24, FZD6, PAX6, RYR2, SLC14A2, CLINT1, ELK4, S1PR4, RDH10, IRX2, OLFML3, CD33, FER,
LAD1, SCN10A, ASAH2, VPS9D1, LANCL2, PLCB3, TKFC, HNF1A, SCEL, EMP2, CYBB, TRIB1, PCDH8, RIPK3, FPR1, SPSB1, PLA2G3, CDKAL1, TNFRSF11A, GRIN3A, ELP2, CDKN1A, GPHA2, ANOS1, TMPO,
GRB7, OPRK1, CSH2, TFPI, ARAF, P4HB, ITK, CYP26B1, PSAT1, LGR5, VEGFD, BRWD1, KIR3DL1, SLC38A4, ADIPOR2, NKRF, GALT, MARCKS, KRT18, NOP56, NR0B1, USP4, CARD10, KIR2DL4, HLA-F,
HCG4P11, APOC1, IKBKB, ABCC4, HPS1, NR1H3, S100A13, FCGR1BP, NCR3, PXT1, SPAG6, SKIC8, PTGIR, PCSK7, PAF1, NR1D2, IGH, NAGPA, GSDMA, TCTA, MT1H, HACD3, GPS1, RYR1, VSX2,
ACKR3, UBE2K, GSK3A, CAP1, PSAP, PFKFB4, GPR68, GTSE1, MIR191, PTPRU, SIX1, CA9, UNC13B, AGTR1, RNF25, HTN3, LILRA3, PIF1
